# Human rhinovirus A30 2C

Organism: Homo sapiens
Source: Enrichr library Virus-Host PPI P-HIPSTer 2020
Set type: human proteins that interact, or are predicted to interact, with a virus or viral protein
Resource: http://phipster.org/

Genes (35):
H2BC12L, H2BC9, UBC, TAP2, H3-4, EP300, GRB2, UBD, TERF2, SPG7, H2BC5, H2BC12, H2AX, VLDLR, H2BC26, ATM, SKP1, H2BC13, STAT1, SRC, RAD23B, H2BC18, H4C1, H2BC11, BCS1L,
H3C1, H2BC3, BRCA1, H2BC17, H2BC21, TERF1, VCP, H2BC15, STAT3, TK1
